histone H3K9 demethylase activity
Candida albicans SC5314, Gene Ontology annotations

Catalysis of the removal of a methyl group from a modified lysine residue at position 9 of the histone H3 protein.

Identifier: GO:0032454
Synonyms: histone demethylase activity (H3-K9 specific); histone H3-K49 demethylase activity; histone H3-methyl-lysine-9 demethylase activity
Parent terms: is a histone H3 demethylase activity
Aspect: molecular function
Evidence codes: IBA biological aspect of ancestor

Genes annotated directly (2):
- CAALFM_C402570CA (uncharacterized protein): enables, IBA
- CAALFM_C402690WA (uncharacterized protein): enables, IBA
